respiratory system disease
Rattus norvegicus, Alliance of Genome Resources disease annotations

A disease of anatomical entity that located in the respiratory system which extends from the nasal sinuses to the diaphragm.

Identifier: DOID:1579
Synonyms: respiratory disease; respiratory system diseases
Parent terms: is a thoracic disease
Child terms with annotated genes: lower respiratory tract disease (1364); respiratory allergy (419); autosomal recessive cutis laxa type IC (1); asphyxia neonatorum (15); tracheal disease (21); influenza (52); actinomycosis (1); Ciliary Motility Disorders (66); Respiratory Tract Fistula (16); Respiratory Tract Neoplasms (572); Respiration Disorders (181); Respiratory System Abnormalities (25); Respiratory Tract Infections (418); upper respiratory tract disease (388)
Further genes annotated only to more specific terms: 1519
Evidence codes: IDA direct assay; IEA electronic annotation; IEP expression pattern; IMP mutant phenotype

Associated genes (44):
- Ace (angiotensin I converting enzyme): implicated via orthology, IEA based on ACE (Hsa)
- Bdkrb2 (bradykinin receptor B2): implicated via orthology, IEA based on BDKRB2 (Hsa)
- Bdnf (brain-derived neurotrophic factor): marker via orthology, IEA based on BDNF (Hsa)
- Ccl11 (C-C motif chemokine ligand 11): marker, IEP PMID:15181185
- Ccl2 (C-C motif chemokine ligand 2): implicated, IDA PMID:9042155
- Clasp1 (cytoplasmic linker associated protein 1): implicated via orthology, IEA based on CLASP1 (Hsa)
- Csf2 (colony stimulating factor 2): implicated via orthology, IEA based on CSF2 (Hsa)
- Cysltr1 (cysteinyl leukotriene receptor 1): implicated, IMP PMID:2825489
- Edn1 (endothelin 1): marker via orthology, IEA based on EDN1 (Hsa)
- Ephx1 (epoxide hydrolase 1): implicated via orthology, IEA based on EPHX1 (Hsa)
- F5 (coagulation factor V): implicated via orthology, IEA based on F5 (Hsa)
- Fcgr2a (Fc gamma receptor 2A): implicated via orthology, IEA based on FCGR2A (Hsa)
- Fcgr2al1 (Fc gamma receptor 2A like 1): implicated via orthology, IEA based on FCGR2A (Hsa)
- Gata1 (GATA binding protein 1): marker via orthology, IEA based on GATA1 (Hsa)
- Gstp1 (glutathione S-transferase pi 1): implicated via orthology, IEA based on GSTP1 (Hsa)
- Hmox1 (heme oxygenase 1): marker, IEP PMID:23537263
- Il13 (interleukin 13): marker via orthology, IEA based on IL13 (Hsa)
- Il16 (interleukin 16): marker via orthology, IEA based on IL16 (Hsa)
- Il1rl1 (interleukin 1 receptor-like 1): marker via orthology, IEA based on IL1RL1 (Hsa)
- Il4 (interleukin 4): marker via orthology, IEA based on IL4 (Hsa)
- Il5 (interleukin 5): implicated via orthology, IEA based on IL5 (Hsa)
- Il6r (interleukin 6 receptor): implicated via orthology, IEA based on IL6R (Hsa)
- Mbl2 (mannose binding lectin 2): implicated via orthology, IEA based on MBL2 (Hsa)
- Mme (membrane metallo-endopeptidase): implicated via orthology, IEA based on MME (Hsa)
- Mx1 (MX dynamin like GTPase 1): marker via orthology, IEA based on MX1 (Hsa)
- Mx2 (MX dynamin like GTPase 2): marker via orthology, IEA based on MX1 (Hsa)
- Ptger3 (prostaglandin E receptor 3): implicated via orthology, IEA based on PTGER3 (Hsa)
- Ptgs2 (prostaglandin-endoperoxide synthase 2): implicated via orthology, IEA based on PTGS2 (Hsa)
- RT1-A1 (RT1 class Ia, locus A1): implicated via orthology, IEA based on HLA-G (Hsa)
- RT1-A2 (RT1 class Ia, locus A2): implicated via orthology, IEA based on HLA-G (Hsa)
- RT1-CE1 (RT1 class I, locus1): implicated via orthology, IEA based on HLA-G (Hsa)
- RT1-CE11 (RT1 class I, locus CE11): implicated via orthology, IEA based on HLA-G (Hsa)
- RT1-CE16 (RT1 class I, locus CE16): implicated via orthology, IEA based on HLA-G (Hsa)
- RT1-CE2 (RT1 class I, locus CE2): implicated via orthology, IEA based on HLA-G (Hsa)
- RT1-M3-1 (RT1 class Ib, locus M3, gene 1): implicated via orthology, IEA based on HLA-G (Hsa)
- Sftpa1 (surfactant protein A1): implicated via orthology, IEA based on SFTPA1 (Hsa)
- Tacr2 (tachykinin receptor 2): implicated via orthology, IEA based on TACR2 (Hsa)
- Tardbp (TAR DNA binding protein): implicated, IMP PMID:27793099
- Tlr2 (toll-like receptor 2): marker via orthology, IEA based on TLR2 (Hsa)
- Tnf (tumor necrosis factor): marker via orthology, IEA based on TNF (Hsa)
- Tph2 (tryptophan hydroxylase 2): marker, IEP PMID:35715469 | implicated, IMP PMID:34228894
- Trpa1 (transient receptor potential cation channel, subfamily A, member 1): implicated, IMP PMID:23384628
- Trpv1 (transient receptor potential cation channel, subfamily V, member 1): implicated, IMP PMID:23384628
- Vdr (vitamin D receptor): implicated via orthology, IEA based on VDR (Hsa)
